Organism: Drosophila melanogaster
Source: Gene Ontology annotations
Aspect: molecular function
Evidence codes: IEA electronic annotation; ISS sequence or structural similarity

Genes annotated directly (1):
- CG7920 (uncharacterized protein): enables, IEA; ISS

GO term: acetate CoA-transferase activity
Catalysis of the reaction: an acyl-CoA + acetate = a carboxylate + acetyl-CoA.
Identifier: GO:0008775
Parent terms: is a CoA-transferase activity
